# GOMF_NAD_P_H_OXIDASE_H2O2_FORMING_ACTIVITY

Organism: Mus musculus
Source: MSigDB 2026.2.Mm, GO molecular function

NAD(P)H oxidase H2O2-forming activity

Members (16):
Nox3, Cybb, Fmo5, Fmo9, Duox2, Nox1, Duox1, Cyb5r4, Aifm1, Mical1, Pyroxd1, Nox4, Mical2, Gm4846, Kmo, Txnrd1

Exact source: GO:0016174
